# tyrosyl-DNA phosphodiesterase activity

Organism: Sus scrofa
Source: Gene Ontology annotations
Aspect: molecular function
Evidence codes: IEA electronic annotation

Catalysis of the hydrolysis of phosphotyrosyl groups formed as covalent intermediates (in DNA backbone breakage) between a DNA topoisomerase and DNA.

Genes annotated directly (1):
- TDP2 (tyrosyl-DNA phosphodiesterase 2): enables, IEA

Identifier: GO:0070259
Parent terms: is a phosphoric diester hydrolase activity; is a catalytic activity, acting on DNA
